# palmitoyltransferase activity

Organism: Dictyostelium discoideum
Source: Gene Ontology annotations
Aspect: molecular function
Evidence codes: IEA electronic annotation

Catalysis of the transfer of a palmitoyl (CH3-[CH2]14-CO-) group to an acceptor molecule.

Genes annotated directly: enables, IEA (15):
DDB_G0287729, DDB_G0274739, DDB_G0278239, DDB_G0275097, DDB_G0273557, DDB_G0280329, DDB_G0293930, DDB_G0283039, DDB_G0276997, DDB_G0273477, DDB_G0275149, DDB_G0274251, DDB_G0276017, DDB_G0279395, DDB_G0284603

Further genes annotated to more specific terms (2):
- sptA (serine C-palmitoyltransferase subunit)
- sptB (serine C-palmitoyltransferase subunit)

Identifier: GO:0016409
Parent terms: is a acyltransferase activity, transferring groups other than amino-acyl groups
Child terms with annotated genes: C-palmitoyltransferase activity (2); protein-cysteine S-palmitoyltransferase activity (15)
